Organism: Homo sapiens
Source: ChEA3 tissue library, ovary
Content: genes co-expressed with the factor in samples of this tissue

Co-expressed genes (300):
RP11-231N9.1, ASIC2, CCT6A, IQSEC1, ZBTB7A, RPL23AP23, NCAPD3, SF3A3P1, CEACAM1, OTOR, POM121L10P, MTMR12, GPR85, OR14A16, SPIDR, RP11-667K14.8, SH3D19, GS1-164F24.1, DDX59, RP11-1094M14.7, NFAT5, OR10J6P, SLC13A3, VPS41, RP11-561N12.8,
LTBP2, DROSHA, MTATP6P26, EEF1GP6, OR4A45P, GLULP4, PCLO, JKAMPP1, RAB35, KCNA1, ACSM6, RP11-452D2.1, KDM2A, CDK5RAP2, AF196972.4, MTND6P18, ZFAT, PRELID1P2, SPATS2, IGLV3-32, YBX2P1, AL772307.1, PTPN2P1, KCTD9P2, CTB-162E12.1,
NPM1P38, RP3-467N11.2, FAM76B, RP11-831F12.3, SPRED2, RP11-123J14.4, AC002543.2, TPM3P6, RP11-420J11.1, RP11-537I16.2, FLT1, DOCK10, LIPF, HSPB1, UGDH, ARHGEF9, ASS1P2, RP3-323K23.3, RP11-54I5.1, CLEC4D, MS4A7, RP5-875O13.7, RP11-486G15.1, EIF4BP9, CCDC134,
INTS6P1, AC090453.1, PMS2P11, RP11-481A20.8, MRPS35P3, AC156455.2, FAM185A, AC018804.6, USP29, GAL3ST2, CDC37P1, MIER2, SLC39A6, DHRS12, LIMK2, PNKDP1, ADIG, CTB-75G16.1, TSHZ1, SFTPA2, ADAT1, ODCP, DPY19L1P2, RFX4, TLK2,
RP4-559A3.7, RBM47, BTBD3, AP2A1, AKAP4, OR10V3P, RPS10P16, LRRC43, RP11-468E2.6, RBPJL, PRSS46P, PPTC7, RP11-713C19.2, RP11-347C18.4, CGNL1, CRYBB2P1, MCOLN1, UBE4B, ZFAND2B, PPIAP7, DNAH1, MPIG6B, FES, RP11-248J23.7, KATNIP,
RP1-241P17.4, RP11-307N16.6, TUT7, HS6ST2, RCOR3, GOLGA8K, ZMYND8, THAP12P7, ATL3, VEGFA, FIP1L1, RP11-51O6.1, OR7E5P, MAGEA8, AL023875.1, BNIP3P28, RPL10P5, NDUFB4, TNFRSF1B, DYRK1A, RP11-616K22.1, PKDREJ, GJA9, COX11P1, RP11-463D19.2,
ZNF671, ZDHHC8BP, PDLIM3, ABO, CBFA2T2, RP11-267M23.6, TPI1P3, RP11-112J1.3, RP4-591B8.2, OAZ1, TMF1, RP11-204C16.4, NUAK1, SLC25A38, PAAF1, CTSLP2, RLIMP1, ZNF135, AC006987.4, FAXC, TBC1D3I, KCNJ15, RP9, HFE, BDP1,
DNAJC9, HMBOX1, BCR, EDNRA, NOVA2, PROCA1, MYL3, USP17L8, IL17A, ABR, CROCCP3, SETD5, AC092610.12, CICP24, DNM1P34, SIGLEC18P, RPL7P12, SERBP1P1, SPAG6, KAT7, SALL3, NDUFA10, RPS7P6, MX2, NEIL1,
ASPA, NAV1, USP17L24, USP17L25, USP17L26, STRN4, CTD-2583A14.10, CTD-2574D22.6, RP11-748L13.2, GS1-542M4.3, MTERF4, COPZ2, POLR3D, ADCY4, SIGLEC10, TPI1P1, SCB-64M4.1, PARP3, ZFYVE28, LGMNP1, SIGLEC8, FAM231D, PIK3AP1, KRT18P29, RPL15P3,
KYNUP2, SBNO2, PIP5K1C, ALG1L15P, ATG7, KRT8P49, DSG4, CD209, BRD9, RP11-153M7.1, EIF4EP3, CYP4A22, GPR79P, GAPDHP53, CSNK2B, AF238378.7, CDK5, ACP5, UNGP1, SPRN, NAT16, CTC-281F24.3, CDH6, CDK11A, EFHD2,
RPF1, OCIAD1, TCP10L2, MDC1, MAP1A, MMEL1, C10orf71, EVPLL, HTRA3, RP11-88L20.1, SLC16A13, DPT, PTTG2, RSRP1, RTL5, PNCK, SF1, XYLB, FEZF1, RP11-60C6.8, RP11-81A1.3, RBM22P4, MAP1LC3P, DGKB, RP11-400G3.5,
ATP1B2, TIMM29, RP11-615J4.4, AC005077.7, ENO3, AC008280.1, EIF1AY, OLIG2, HPN, IQCH, MAGEA13P, ROBO2, PEX7, BMP2KL, DNM1P28, RP4-666O22.3, BCL6, CLK2, YPEL5P2, EIF3K, RP11-548K23.11, CD52, CD163L1, PRKG1, RP3-407E4.3

Transcription factor: ZNF112 (zinc finger protein 112)
